QUERCETIN
Homo sapiens, Harmonizome dataset DGIdb Drug Targets 2026

A pentahydroxyflavone having the five hydroxy groups placed at the 3-, 3'-, 4'-, 5- and 7-positions. (Chemical Entities of Biological Interest Ontology, CHEBI_16243)

Link: https://dgidb.org/results?searchType=drug&searchTerms=QUERCETIN
Set type: drug
Association: protein-drug associations by data aggregation and curation
Measurement: association by data aggregation

Genes (80):
CDC25C, GABPA, MBP, CD34, HSF1, PON1, GSR, APOB, PKN3, E2F1, CYP1A1, CYP19A1, PKN1, MAPK3, BAX, XDH, ABL1, PRKCI, GALK1, PRKCH, PRKCZ, PIK3C2G, PIK3R4, PIK3R6, PIK3C2A,
PIK3C2B, HSPB1, NFKB2, PRKD1, GPR35, PKN2, PRKCB, PIK3CB, PRKCQ, PIK3C3, RELA, PRKCE, PRKCG, PRKCA, AVPR2, PRKD2, PIK3R5, PIK3R3, CYP1B1, PIK3R2, TOP2A, PRKD3, PIK3R1, PRKCD, F2,
NFKB1, ALOX15B, TOP1, ALOX15, PIK3CA, BLM, MPHOSPH8, PIK3CD, HIF1A, POLH, RECQL, APEX1, POLB, DRD1, PIK3CG, FEN1, YES1, POLI, HPGD, POLK, KDM4E, ATAD5, ALDH1A1, HSD17B10, CYP2C9,
MAPT, CYP2C19, CYP1A2, EHMT2, CYP3A4
